Organism: Rattus norvegicus
Source: Gene Ontology annotations
Aspect: biological process
Evidence codes: IEA electronic annotation; ISO sequence orthology

Genes annotated directly (5):
- Sco2 (synthesis of cytochrome C oxidase 2): involved in, IEA
- Cox10 (cytochrome c oxidase assembly factor heme A:farnesyltransferase COX10): acts upstream of or within, ISO
- Sco1 (synthesis of cytochrome C oxidase 1): acts upstream of or within, ISO | involved in, IEA
- Commd1: involved in, IEA; ISO
- Coa5 (cytochrome C oxidase assembly factor 5): acts upstream of or within, ISO

Further genes annotated to more specific terms (15):
Cox19, Ankrd9, Prnd, Aplp2, Atp7b, Cp, Ccdc22, App, Atp7a, Abcb6, Arf1, Commd3, Slc31a2, Atox1, Slc31a1

GO term: copper ion homeostasis
Any process involved in the maintenance of an internal steady state of copper ions within an organism or cell.
Identifier: GO:0055070
Parent terms: is a monoatomic cation homeostasis; is a inorganic ion homeostasis
Child terms with annotated genes: intracellular copper ion homeostasis (17)
